Organism: Homo sapiens
Source: miEAA, TransmiR Transcription factors precursor

microRNAs (565):
hsa-mir-6825 hsa-mir-3128 hsa-mir-4444-1 hsa-mir-3135a hsa-mir-3176 hsa-mir-6763 hsa-mir-6786 hsa-let-7f-2 hsa-mir-6787 hsa-mir-6838 hsa-mir-7161 hsa-mir-4434 hsa-mir-103a-1 hsa-mir-6798 hsa-mir-4422 hsa-mir-4695 hsa-mir-6877 hsa-mir-650 hsa-mir-6854 hsa-mir-4738 hsa-mir-4310 hsa-mir-4482 hsa-mir-6080 hsa-mir-6509 hsa-mir-27b
hsa-mir-3202-2 hsa-mir-106b hsa-mir-643 hsa-mir-6820 hsa-let-7g hsa-mir-193a hsa-mir-3165 hsa-mir-659 hsa-mir-4644 hsa-mir-6881 hsa-mir-761 hsa-mir-641 hsa-mir-5193 hsa-mir-5091 hsa-mir-3180-5 hsa-mir-7-1 hsa-mir-943 hsa-mir-4775 hsa-mir-4721 hsa-mir-1301 hsa-mir-6125 hsa-mir-5047 hsa-mir-15a hsa-mir-4687 hsa-mir-3164
hsa-mir-23a hsa-mir-607 hsa-mir-4467 hsa-mir-3180-2 hsa-mir-635 hsa-mir-1289-1 hsa-mir-345 hsa-mir-922 hsa-mir-3680-2 hsa-mir-1302-10 hsa-mir-3909 hsa-mir-5695 hsa-mir-664b hsa-mir-3688-2 hsa-mir-6776 hsa-mir-130b hsa-mir-3178 hsa-mir-4795 hsa-mir-6769a hsa-mir-6512 hsa-mir-5009 hsa-mir-18a hsa-mir-3978 hsa-mir-5093 hsa-mir-4448
hsa-mir-3677 hsa-mir-555 hsa-mir-93 hsa-mir-223 hsa-mir-1227 hsa-mir-5787 hsa-mir-6869 hsa-mir-1843 hsa-mir-4440 hsa-mir-6849 hsa-mir-589 hsa-mir-6755 hsa-mir-2276 hsa-mir-4728 hsa-mir-6079 hsa-mir-4707 hsa-mir-6807 hsa-mir-1539 hsa-mir-590 hsa-mir-1302-11 hsa-mir-8064 hsa-mir-548d-1 hsa-mir-4260 hsa-mir-6749 hsa-mir-4766
hsa-mir-6893 hsa-mir-4534 hsa-mir-1244-1 hsa-mir-4638 hsa-mir-6514 hsa-mir-484 hsa-mir-6819 hsa-mir-6852 hsa-mir-4755 hsa-mir-3944 hsa-mir-6800 hsa-mir-6806 hsa-mir-3190 hsa-mir-569 hsa-mir-7110 hsa-mir-29b-2 hsa-mir-3125 hsa-mir-146b hsa-mir-1255a hsa-mir-3654 hsa-mir-6802 hsa-mir-26a-1 hsa-mir-3614 hsa-mir-4691 hsa-mir-9-3
hsa-mir-616 hsa-mir-1248 hsa-mir-5004 hsa-mir-4514 hsa-mir-2278 hsa-mir-8086 hsa-mir-3692 hsa-mir-24-1 hsa-mir-17 hsa-mir-191 hsa-mir-548o-2 hsa-mir-1281 hsa-mir-5682 hsa-mir-6736 hsa-mir-3917 hsa-mir-1293 hsa-mir-7111 hsa-mir-6810 hsa-mir-302b hsa-mir-548ar hsa-mir-6822 hsa-mir-25 hsa-mir-8072 hsa-mir-7847 hsa-mir-550a-2
hsa-mir-4522 hsa-mir-593 hsa-mir-16-1 hsa-mir-6883 hsa-mir-4257 hsa-mir-143 hsa-mir-3684 hsa-mir-4285 hsa-mir-550a-1 hsa-mir-6816 hsa-mir-28 hsa-mir-1225 hsa-mir-3139 hsa-mir-623 hsa-mir-6856 hsa-mir-26a-2 hsa-mir-6789 hsa-mir-378a hsa-mir-1909 hsa-mir-5003 hsa-mir-4779 hsa-mir-3198-1 hsa-mir-1294 hsa-mir-6855 hsa-mir-33a
hsa-mir-3605 hsa-mir-155 hsa-mir-3658 hsa-let-7i hsa-mir-4653 hsa-mir-6892 hsa-mir-5090 hsa-mir-4647 hsa-mir-580 hsa-mir-6824 hsa-mir-22 hsa-mir-378d-2 hsa-mir-6735 hsa-mir-637 hsa-mir-6782 hsa-mir-3199-2 hsa-mir-7109 hsa-mir-4800 hsa-mir-4660 hsa-mir-4512 hsa-mir-4688 hsa-mir-3151 hsa-mir-3155a hsa-mir-12130 hsa-mir-7851
hsa-mir-619 hsa-mir-6741 hsa-mir-4651 hsa-mir-4750 hsa-mir-1976 hsa-mir-4659a hsa-mir-940 hsa-mir-3620 hsa-mir-92a-1 hsa-mir-6734 hsa-mir-320e hsa-mir-24-2 hsa-mir-6859-1 hsa-mir-6837 hsa-mir-3648-2 hsa-mir-4504 hsa-mir-6865 hsa-mir-6780a hsa-mir-6821 hsa-mir-3678 hsa-mir-548ac hsa-mir-330 hsa-mir-6775 hsa-mir-564 hsa-mir-6743
hsa-mir-4771-2 hsa-mir-3181 hsa-mir-10400 hsa-mir-6758 hsa-mir-6753 hsa-mir-6796 hsa-mir-6748 hsa-mir-591 hsa-mir-7976 hsa-mir-5687 hsa-mir-6770-1 hsa-mir-640 hsa-mir-6081 hsa-mir-4745 hsa-mir-146a hsa-mir-1913 hsa-mir-1288 hsa-mir-4442 hsa-mir-4425 hsa-mir-579 hsa-mir-4306 hsa-mir-1278 hsa-mir-4511 hsa-mir-5006 hsa-mir-103a-2
hsa-mir-586 hsa-mir-3613 hsa-mir-2355 hsa-mir-4749 hsa-mir-1233-2 hsa-mir-6781 hsa-mir-638 hsa-mir-107 hsa-mir-6862-2 hsa-mir-12122 hsa-mir-12124 hsa-mir-4632 hsa-mir-939 hsa-mir-3137 hsa-mir-6866 hsa-mir-3912 hsa-mir-3173 hsa-mir-11401 hsa-mir-4485 hsa-mir-4784 hsa-mir-4710 hsa-mir-4441 hsa-mir-6506 hsa-mir-26b hsa-mir-1302-9
hsa-mir-4741 hsa-mir-4733 hsa-mir-378e hsa-mir-3115 hsa-mir-2861 hsa-mir-6768 hsa-mir-101-2 hsa-mir-664a hsa-mir-7107 hsa-mir-30e hsa-mir-3186 hsa-mir-98 hsa-mir-3939 hsa-mir-6886 hsa-mir-3138 hsa-mir-6759 hsa-mir-3652 hsa-mir-5194 hsa-mir-6740 hsa-mir-6864 hsa-mir-4506 hsa-mir-5192 hsa-mir-575 hsa-mir-4762 hsa-mir-6835
hsa-mir-8077 hsa-mir-339 hsa-mir-7846 hsa-mir-5696 hsa-mir-320a hsa-mir-12127 hsa-mir-5585 hsa-mir-3922 hsa-mir-499a hsa-mir-20a hsa-mir-6501 hsa-mir-6889 hsa-mir-1200 hsa-mir-3188 hsa-mir-7113 hsa-mir-4655 hsa-mir-10396a hsa-mir-766 hsa-mir-4999 hsa-mir-1908 hsa-mir-6502 hsa-mir-6801 hsa-mir-6840 hsa-mir-4518 hsa-mir-4677
hsa-mir-5001 hsa-mir-3140 hsa-mir-12135 hsa-mir-3150a hsa-mir-6739 hsa-mir-145 hsa-mir-4676 hsa-mir-200c hsa-mir-5692c-2 hsa-mir-3064 hsa-mir-301b hsa-mir-1224 hsa-mir-12119 hsa-mir-4761 hsa-mir-3680-1 hsa-mir-3651 hsa-mir-4730 hsa-mir-6823 hsa-mir-2277 hsa-mir-1538 hsa-mir-6882 hsa-mir-4685 hsa-mir-584 hsa-mir-6844 hsa-mir-6832
hsa-mir-6874 hsa-mir-10398 hsa-mir-4657 hsa-mir-548as hsa-mir-4489 hsa-mir-4519 hsa-mir-4633 hsa-mir-4513 hsa-mir-6829 hsa-mir-95 hsa-mir-3180-3 hsa-mir-19a hsa-mir-6762 hsa-mir-10399 hsa-mir-7845 hsa-mir-1303 hsa-mir-613 hsa-mir-671 hsa-mir-6847 hsa-mir-760 hsa-mir-5690 hsa-mir-6879 hsa-mir-639 hsa-mir-3153 hsa-mir-4449
hsa-mir-1284 hsa-mir-10393 hsa-mir-5094 hsa-mir-8066 hsa-mir-4515 hsa-mir-29c hsa-mir-33b hsa-mir-5188 hsa-mir-4523 hsa-mir-6766 hsa-mir-6511b-1 hsa-mir-6726 hsa-mir-6529 hsa-mir-3143 hsa-mir-3159 hsa-mir-3661 hsa-mir-1276 hsa-mir-597 hsa-mir-5587 hsa-mir-7106 hsa-mir-4747 hsa-mir-6831 hsa-mir-3121 hsa-mir-6515 hsa-mir-658
hsa-mir-5706 hsa-mir-647 hsa-mir-6750 hsa-mir-6508 hsa-mir-3163 hsa-mir-6771 hsa-mir-1255b-2 hsa-mir-6729 hsa-mir-3180-1 hsa-mir-6730 hsa-mir-6090 hsa-mir-663a hsa-mir-604 hsa-mir-3142 hsa-mir-6511a-1 hsa-mir-6751 hsa-mir-4308 hsa-mir-6791 hsa-mir-19b-1 hsa-mir-548c hsa-mir-142 hsa-mir-425 hsa-mir-6890 hsa-mir-3202-1 hsa-mir-7974
hsa-mir-3942 hsa-mir-611 hsa-mir-1290 hsa-mir-340 hsa-mir-4744 hsa-mir-1343 hsa-mir-6165 hsa-mir-3134 hsa-mir-4774 hsa-mir-5581 hsa-mir-629 hsa-mir-4723 hsa-mir-6731 hsa-mir-1322 hsa-mir-4498 hsa-mir-612 hsa-mir-6717 hsa-mir-1302-2 hsa-mir-652 hsa-mir-7848 hsa-mir-6778 hsa-mir-1285-1 hsa-mir-326 hsa-mir-1181 hsa-mir-4639
hsa-mir-6862-1 hsa-mir-5582 hsa-mir-1537 hsa-mir-558 hsa-mir-576 hsa-mir-27a hsa-mir-4751 hsa-mir-30c-1 hsa-mir-6728 hsa-mir-4457 hsa-mir-6746 hsa-mir-625 hsa-mir-583 hsa-mir-4796 hsa-mir-1302-3 hsa-mir-6871 hsa-mir-5697 hsa-mir-877 hsa-mir-3609 hsa-mir-4646 hsa-mir-6779 hsa-mir-6804 hsa-mir-6783 hsa-mir-4517 hsa-mir-1238
hsa-mir-8055 hsa-mir-615 hsa-mir-6732 hsa-mir-4453 hsa-mir-128-1 hsa-mir-6813 hsa-mir-6836 hsa-mir-3615 hsa-mir-942 hsa-mir-4782 hsa-mir-4757 hsa-mir-4797 hsa-mir-1914 hsa-mir-548k hsa-mir-6505 hsa-mir-3183 hsa-mir-1236 hsa-mir-6070 hsa-mir-3162 hsa-mir-4742 hsa-mir-628 hsa-mir-23b hsa-mir-6803 hsa-mir-6848 hsa-mir-4315-1
hsa-mir-3175 hsa-mir-6777 hsa-mir-6075 hsa-mir-3655 hsa-mir-3940 hsa-mir-7706 hsa-mir-141 hsa-mir-544b hsa-mir-8075 hsa-mir-938 hsa-mir-4469 hsa-mir-3662 hsa-mir-3191 hsa-mir-3960 hsa-mir-1256 hsa-mir-1178 hsa-mir-1184-1 hsa-mir-1271 hsa-mir-3913-1 hsa-mir-3180-4 hsa-mir-6738 hsa-mir-6850 hsa-mir-6780b hsa-mir-10397 hsa-mir-548e
hsa-mir-6770-3 hsa-mir-4709 hsa-mir-6868 hsa-mir-1292 hsa-mir-7160 hsa-mir-1183 hsa-mir-1234 hsa-mir-6861 hsa-mir-4479 hsa-mir-1226 hsa-mir-2467 hsa-mir-6767 hsa-mir-2909 hsa-mir-4439 hsa-mir-6727 hsa-mir-7705 hsa-mir-4786 hsa-mir-4729 hsa-mir-6793 hsa-mir-10392 hsa-mir-4658 hsa-mir-3146 hsa-mir-3193 hsa-mir-4315-2 hsa-mir-4312
hsa-mir-3649 hsa-mir-219a-1 hsa-mir-4480 hsa-mir-4648 hsa-mir-548n hsa-mir-6843 hsa-mir-636 hsa-mir-1273h hsa-mir-6853 hsa-mir-4748 hsa-mir-568 hsa-mir-762 hsa-mir-661 hsa-mir-562 hsa-mir-4804

microRNA set: RARA
